Pantothenate and CoA biosynthesis
Danio rerio, FishEnrichr library KEGG 2019

Set type: genes taking part in a curated pathway

Genes (13):
- dpys (dihydropyrimidinase)
- coasy (Coenzyme A synthase)
- dpydb (dihydropyrimidine dehydrogenase b)
- upb1 (ureidopropionase, beta)
- pank2 (pantothenate kinase 2)
- aasdhppt (aminoadipate-semialdehyde dehydrogenase-phosphopantetheinyl transferase)
- ppcs (phosphopantothenoylcysteine synthetase)
- pank4 (pantothenate kinase 4 (inactive))
- pank1b (pantothenate kinase 1b)
- bcat1 (branched chain amino acid transaminase 1)
- ppcdc (phosphopantothenoylcysteine decarboxylase)
- enpp1 (ectonucleotide pyrophosphatase/phosphodiesterase 1)
- bcat2 (branched chain amino acid transaminase 2)
